Compound: CLOCORTOLONE PIVALATE
Species: Homo sapiens
Database: DSigDB
Evidence: approved drug, ChEMBL activity

Targets (1):
- NFE2L2 (NFE2 like bZIP transcription factor 2): Potency 6.5 nM
